GO term: negative regulation of Wnt signaling pathway
Species: Danio rerio
Database: Gene Ontology annotations
Description: Any process that stops, prevents, or reduces the frequency, rate or extent of the Wnt signaling pathway.
Identifier: GO:0030178
Synonyms: down regulation of frizzled signaling pathway; down regulation of Wnt receptor signaling pathway; down-regulation of frizzled signaling pathway; down-regulation of Wnt receptor signaling pathway; downregulation of frizzled signaling pathway; downregulation of Wnt receptor signaling pathway
Parent terms: is a negative regulation of signal transduction; is a regulation of Wnt signaling pathway
Regulates: negatively regulates Wnt signaling pathway
Child terms with annotated genes: Wnt receptor catabolic process (2); negative regulation of canonical Wnt signaling pathway (48); negative regulation of non-canonical Wnt signaling pathway (3)
Aspect: biological process
Evidence codes: IBA biological aspect of ancestor; IEA electronic annotation; IGI genetic interaction; IMP mutant phenotype; ISS sequence or structural similarity

Genes annotated directly (26):
- amer1 (APC membrane recruitment protein 1): acts upstream of or within, IGI with wnt8a, ZFIN:ZDB-MRPHLNO-070822-1 PMID:17510365; IGI with wnt8a, ZFIN:ZDB-MRPHLNO-070822-2 PMID:17510365
- ankrd6b (ankyrin repeat domain 6b): acts upstream of or within, IGI with wnt8a PMID:12183362
- axin1 (axin 1): acts upstream of or within, IMP PMID:11390362; IMP PMID:15539488
- btk (Bruton tyrosine kinase): acts upstream of or within, IGI with wnt8a, ZFIN:ZDB-MRPHLNO-090812-5 PMID:19471023; IGI with wnt8a, ZFIN:ZDB-MRPHLNO-090812-6 PMID:19471023
- ccdc136b (coiled-coil domain containing 136b): acts upstream of or within, IMP (part of dorsal/ventral axis specification) PMID:27477027
- frmd8 (FERM domain containing 8): acts upstream of or within, IGI with wnt8a, ZFIN:ZDB-MRPHLNO-090812-3 PMID:19572019; IGI with wnt8a, ZFIN:ZDB-MRPHLNO-090812-4 PMID:19572019
- gpx4b (glutathione peroxidase 4b): acts upstream of or within, IMP PMID:28302747
- grb10b (growth factor receptor bound protein 10b): involved in, IBA
- jupa (junction plakoglobin a): acts upstream of or within, IGI with dkk1b, ZFIN:ZDB-MRPHLNO-091103-3 (part of heart development) PMID:19101534; IMP PMID:19101534
- mylipb (myosin regulatory light chain interacting protein b): involved in, ISS
- nkd1 (NKD inhibitor of WNT signaling pathway 1): involved in, IEA; IBA
- nkd2a (NKD inhibitor of WNT signaling pathway 2a): involved in, IEA; IBA
- nkd2b (NKD inhibitor of WNT signaling pathway 2b): involved in, IEA; IBA
- notum1a (notum, palmitoleoyl-protein carboxylesterase a): involved in, ISS; IEA
- notum1b (notum, palmitoleoyl-protein carboxylesterase b): involved in, ISS; IEA
- notum2 (notum pectinacetylesterase 2): involved in, ISS
- nxn (nucleoredoxin): involved in, ISS; IBA
- prr7 (proline rich 7 (synaptic)): acts upstream of or within, IMP PMID:29038508
- rack1 (receptor for activated C kinase 1): acts upstream of or within, IMP PMID:21262816 | involved in, IMP PMID:21262816
- rspo3 (R-spondin 3): acts upstream of or within, IMP (part of dorsal/ventral axis specification) PMID:24918770
- sostdc1b (sclerostin domain containing 1b): involved in, IBA
- tcf7l1a (transcription factor 7 like 1a): acts upstream of or within, IMP PMID:11057671; IGI with tpbg1b (part of dorsal/ventral axis specification) PMID:22100263
- tollip (toll interacting protein): acts upstream of or within, IMP PMID:26110841
- tpbg1b (trophoblast glycoprotein 1b): acts upstream of or within, IGI with tcf7l1a (part of dorsal/ventral axis specification) PMID:22100263; IMP (part of dorsal/ventral axis specification) PMID:22100263
- trabd2a (TraB domain containing 2A): involved in, IEA; ISS
- trabd2b (TraB domain containing 2B): involved in, IEA; ISS; IBA

Genes annotated directly: involved in, IEA (10):
apcdd1l, dkk1a, znrf3, lzts2a, apc, chd8, lzts2b, rnf43, apc2, LOC100500933

Shown not to apply (1):
- aida (axin interactor, dorsalization associated): involved in, IMP PMID:17681137

Further genes annotated to more specific terms (33):
- amer2 (APC membrane recruitment protein 2)
- axin2 (axin 2 (conductin, axil))
- dab2 (DAB adaptor protein 2)
- dact1 (dishevelled binding antagonist of beta catenin 1)
- dact3a (dishevelled binding antagonist of beta catenin 3a)
- dact3b (dishevelled binding antagonist of beta catenin 3b)
- draxina (dorsal inhibitory axon guidance protein a)
- draxinb (dorsal inhibitory axon guidance protein b)
- fzd5 (frizzled class receptor 5)
- gpc3 (glypican 3)
- gsk3ba (glycogen synthase kinase 3 beta, genome duplicate a)
- gsk3bb (glycogen synthase kinase 3 beta, genome duplicate b)
- lmbr1l (limb development membrane protein 1 like)
- nphp4 (nephronophthisis 4)
- nradd (neurotrophin receptor associated death domain)
- otud5a (OTU deubiquitinase 5a)
- otud5b (OTU deubiquitinase 5b)
- rgs3a (regulator of G protein signaling 3a)
- rnf213a (ring finger protein 213a)
- sdhaf2 (succinate dehydrogenase complex assembly factor 2)
- si:ch211-204c21.1 (si:ch211-204c21.1)
- stk3 (serine/threonine kinase 3 (STE20 homolog, yeast))
- tle3a (TLE family member 3, transcriptional corepressor a)
- tle3b (TLE family member 3, transcriptional corepressor b)
- tmem131l (transmembrane 131 like)
- tmem170b (transmembrane protein 170B)
- tmem88a (transmembrane protein 88 a)
- tmem88b (transmembrane protein 88 b)
- tpbg1a (trophoblast glycoprotein 1a)
- vangl2 (VANGL planar cell polarity protein 2)
- wif1 (wnt inhibitory factor 1)
- wnt11f2 (wnt 11, family member 2)
- wnt8a (wingless-type MMTV integration site family, member 8a)
